Transcription factor: Dr1 (down-regulator of transcription 1) (part 1 of 3)
Species: Mus musculus
Database: TFLink, small- and large-scale evidence

Targets (8971):
Fbxw7, Hsp90aa1, Cry2, Tmem41a, Nit2, Nab1, Plrg1, Ppp6r1, Sct, Cdh15, Cnih2, Zcchc8, Sft2d2, Coxfa4l3, Zdhhc12, Mreg, Phf20l1, Trim2, Rimbp2, C3, Cenpf, Slc9a6, Pmpcb, Cnih3, Dennd5a,
Rassf5, Meak7, Mims1, Zfp689, Uhrf2, Fank1, Pacsin2, Tmc8, Pkd2l2, Rxra, Mbp, Cyp20a1, Vegfa, Usp18, Timp4, Eddm13, Prss48, Unkl, Casp3, Kpna3, Grb10, Ccnyl1, Pgpep1l, Rcor2, Cacna1h,
Htr1b, Ebag9, Fbxl17, Rnf181, Gtf2a1l, Fam178b, Plcd1, Spats2, Tmed6, 4833439L19Rik, Arhgdia, Cyb5a, Lca5, Fitm1, Pgap1, Dzip1l, Cfap206, P4ha3, Atosb, Pex5, Repin1, Pcbp3, Rps5, Ndufaf6, Tbx2,
Ebf2, Rfng, Cxcl2, Vps9d1, Socs4, B930094E09Rik, Psd4, Dzank1, Ttc21a, Pkp2, Kndc1, Zfp213, 1500011B03Rik, Prorsd1, Ndufb11b, Adgrg2, Rpl22l1, Shisa8, Man1c1, Sprtn, Impa1, Ebf3, Sipa1l3, Pcyox1l, Ulk2,
Zfp512, Lrrfip1, Il1r1, Cbx4, Mcm4, Pbx2, Plpp4, Ccdc60, Fahd1, Palb2, Atrnl1, Camk2n1, Cuedc2, Arhgef15, Fchsd1, Sergef, Atp5pf, Trp53bp1, Urb2, Spred3, Mpv17l, Dbp, Rtf2, Ash2l, Twnk,
Cep295, Cntrob, Gm10217, Znrf4, Gm10577, Ppp2r5d, Wdsub1, Dhcr7, Dbn1, Erbb3, Bcl9l, Aldh18a1, Cab39, Slc30a7, Bcl2l2, Lax1, Nat10, Dtl, Lage3, Uvssa, St8sia6, Nfrkb, Eci2, Pagr1a, Slf2,
Abcc1, Polr1c, Rapgef4, Zfyve27, Mest, Pgam5, Mccc1, Tnik, Cic, H2aj, Toe1, Troap, Mideas, Cdc42bpa, Edc4, Mov10, Ostm1, Ing1, Trmt10a, Atox1, B3gnt7, Ift27, Drc10, Atrx, Ctnnb1,
Ppp1cc, Orc1, Pwwp3a, Ccnb1, Fam110c, Osbpl1a, Tbc1d5, Gtpbp6, Pym1, Dlc1, Cyb5r2, Pacrg, Gpr68, Nrdc, Slx4ip, Dnah17, Hint2, Stat6, Slc4a11, Ets2, Tsga10, Irak2, Rfc4, Atp5mk, Gabbr2,
Tiprl, Hif3a, Rab5c, Wnt3a, Cherp, Alkbh5, Cpne2, Ankrd10, Prickle1, Atg16l1, Meaf6, Sohlh1, Myef2, Mvk, Cops8, Tom1, Ubqln4, Moap1, Fut8, Kcp, Hs3st6, Lrfn3, Utp11, Rnf17, Hsd17b10,
Mkks, Dus4l, Myo3a, Pawr, Rfx8, Ssr1, Gpatch11, Agpat2, Pimreg, Polm, Hoxa6, Tubgcp5, Kdm6a, Pgap3, Hapln4, Ass1, Smim17, Arhgap33, Tmie, Rcan3, Rnf103, Ctdp1, Ap1ar, Spata33, Oplah,
Rpl13, Csrp1, Slc66a2, Gm10153, Id2, Mdga1, Tanc2, P2rx2, Ganab, Gnpat, Smtn, Gm10643, Tor1aip2, Rnf113a1, Mical2, Ddx19a, Jmjd8, Ift140, Gk5, Ost4, Suv39h1, Egfem1, Mpst, Uggt1, Krabd3,
Asf1a, Tbx18, Haus2, Ubn1, Rhog, Crybg1, Psma6, Gigyf2, Taf9b, Rgs9, Litaf, Gnb1l, Myorg, Actg1, Atg14, Vps50, Tspyl1, Slc26a11, Acsl6, Ammecr1l, 1700025C18Rik, Ccdc68, Rcn2, Cpt1a, Fgfrl1,
Zfp948, Rps19bp1, D16Ertd472e, Naa60, Kif17, Gm10181, Madd, Ier3ip1, Scamp5, Ctsz, Atg4d, Rab4a, Klf5, Pla2g4d, Garem2, Atf2, Immp2l, Tbl3, Sec23a, Qki, Klf13, Ptprd, Dhx35, Sfswap, Pros1,
Myo9b, Efna5, Galt, Vps26c, Mlh1, Kcnma1, Rtn1, Tram2, Bok, Sav1, Coq3, Nuak2, Map1lc3b, Rilpl1, Faap100, Ntf5, Matn3, Hdhd5, Clcn2, Tlx2, Rasa2, Ppa2, Cdc37, Dmxl2, Mlx,
Cited2, Arhgap23, Mael, Ca5b, Pla2g2c, Trpv4, Pop7, Btf3, Nelfa, Samd15, Cds2, Tex14, Pgap2, Tmem150a, Sidt1, Ltv1, Pitx2, Dna2, Lrpprc, Wdr6, Fgf15, Mthfs, Tdrkh, Fap, Mmab,
Bbs9, Arl6ip1, Cln6, Hypk, Ltbp2, Ccdc92, Slc17a7, Atp6v0e, Ndst3, Mlxipl, Cachd1, Scarb2, Sdha, Prrt4, Dyrk3, Riox2, Rheb, Slc1a3, Clcn4, Unc13b, Tnrc18, Cisd2, Haus7, Nxf1, Tango6,
Slc22a4, Lyrm1, Ehd4, Zfp551, Zfand4, Ppef2, Faap24, Lclat1, Pals1, Cbln3, Hif1a, Polr2m, Mpzl1, Dock5, Ccm2, A930004D18Rik, Ero1a, Ppara, Ppib, Smpx, Cdkl3, Inpp1, Polr2e, Sirt1, Nras,
Ndrg4, Zfp804b, Cyb5r1, Ccdc87, Gtpbp2, Clptm1, Coasy, Shprh, Nap1l1, Prr36, Ikbip, Sall4, Heatr5b, Pnkp, Dgcr6, Mrpl53, Abcg1, Grin2a, Emd, Birc5, Gng5, Galnt9, Foxl3, Atrip, Fam120a,
D630011A20Rik, Parpbp, Cpsf3, Unc119, Tpbg, Plscr3, Pigl, Sco2, Rab11a, Micall2, Grid2, Arhgef40, Ppid, Arl3, Lrtm2, Yeats2, Cib1, Tmem198, Zfp592, Sgpp2, Dusp9, Atp5mc2, Aqp5, Trak2, Cimip5,
Trim62, Ammecr1, Rtel1, Gpr153, Lsm3, Nemp2, Oaz2, Ddx51, Dock6, Gdi1, Lias, Ak7, Ankzf1, Gal3st1, Ppia, Mtmr2, Sdhaf2, Rragc, Pgp, Gpr137b, Kcnip3, Pmp22, Ctu1, Prdx2, Usp13,
Ndufab1, Ift20, Mau2, Abhd4, Scube3, Diaph1, Pcbp1, Zfp516, Pierce2, Sar1a, Mbd4, Maskbp3, Mif4gd, Ferry3, Pik3c3, Mrpl21, Msh2, Emc6, Arap2, Il15ra, Tmem59l, Vsig10, Med7, Dlx4, Fmn2,
Akirin1, Ranbp9, Ramp1, Itgb1, Lipa, Lbr, Fnip2, Pus7, Bnip2, Lrrc59, Mpc2, Vwa7, Sinhcaf, Ap1m2, Gspt1, Sgms1, Radil, Nudt19, Efemp2, Frmd4b, Ly6h, Tmem115, Gls2, Hnrnpr, Osbpl6,
Cfap184, Aqp3, Plpp1, Crebzf, Efna3, Ptms, Pmepa1, Gcnt2, Cct2, Tex264, Med25, Rbis, Taf12, Gamt, Ube4b, Gap43, Med26, Atg4b, Ndnf, Anxa2, Rundc3a, Kif13b, Wrap73, Tmem47, Zfp322a,
Trim23, Rchy1, Themis2, Mus81, Dctn3, Pcnx2, Kctd5, Rai1, Xkr5, Gpr12, Inpp5f, Dmxl1, Oprd1, Acot13, Amfr, Pign, Ddx20, Rad54l2, Fnbp4, Dnajc30, Lysmd3, 4933408J17Rik, Evc2, Arhgef5, Abl1,
Impdh1, Eci1, Mpdz, Col4a2, Aph1c, Mthfd2l, Zfp251, Kctd21, Gm21981, Gm6658, Gtf2a2, Tpcn2, Znrf3, Mrps23, Trappc3, Stpg1, Clstn1, Ca4, Daxx, Trim45, Serf1, Snrpa, Hnrnpk, Rgs22, Mapt,
Ociad1, Pdxdc1, Acd, Ablim1, Chd8, Ppme1, Rfk, Gpank1, Trmt5, Prcp, Ppp4c, Zic4, Vdac3, B4galnt3, Insrr, Itprid2, Nthl1, N4bp3, Gm21992, Mcm10, Thoc1, Ppih, Rassf3, Crybg2, Slc7a7,
Usp37, St8sia5, Nscme3l, Arpc1a, Il20ra, Tmem183a, Nkain1, Slc45a4, Adh7, Cbfa2t2, Pold3, Syt6, Slc46a1, Slc7a10, Zfp41, Plppr4, Akr1b1, Rell2, Sdc3, Rbm4b, Dop1a, Rwdd2a, Kdm4b, Ebna1bp2, Zcchc4,
Dpy19l4, Alg11, Tmem268, Ccdc107, Myadm, Pak3, Abhd2, Cpsf4, Mrps6, Arvcf, Cpa2, Slfnl1, Pax9, Psma1, Pyurf, Trav13-2, Rasl2-9, Ank3, C1qtnf4, Psmd3, Ing3, D8Ertd738e, Cpne7, Zzef1, Rtn3,
Lactb2, Hemk2, Dtd1, Lrrc3, Nfasc, Wdr12, Pcmtd1, Fgf17, Fabp3, Tshz2, Tmco6, 1810010H24Rik, Nagk, Tmem179, Arv1, Atic, Smarcc1, Rwdd1, Cc2d2a, Cinp, Nrep, Ly6e, Rab26, Abhd16a, Ache,
Lmcd1, Recql4, Bace1, Pak1ip1, Mmp17, Rybp, Garem1, Fbxo46, Mov10l1, Smim14, Mettl23, Cdc25b, Clcn7, Plin5, Eme2, Casp9, R3hcc1l, Efcab14, Eno1, Sirt3, Btbd3, Stard3nl, Vamp8, Spata1, Abca1,
Gfpt1, Phf12, Crkl, Zfp639, Ptcd2, Cyp1a1, Cpm, Sod1, Fhit, Nrarp, Ccna1, Tuba3a, Chd1l, Clcf1, Arhgef11, Rock2, Zfp846, Myl3, Nfkbiz, Tppp, Cimap1d, Garnl3, Fxr2, Zfp708, Arfgef2,
Slk, Ccbe1, Stard5, Mix23, Adnp2, Stxbp5l, Stx2, Rpl37a, Dnttip2, Sertad1, Mims2, Stk25, Ttc39a, Tk2, Hnrnpdl, Iah1, Klhl32, Ccdc171, Ubc, Khdrbs2, Dctn5, Afmid, Nrxn1, Tcf4, Fcmr,
Scn8a, Slc22a23, Treml2, Dennd4b, Prmt5, Zbtb9, Ndufb10, Cebpa, Plcxd2, Pgbd5, H2-Q7, Arid3b, Cdc50a, Prps1l3, Tasp1, Saal1, Psmd1, Dnpep, Ldlrap1, Dgki, Fbxo3, Meis1, Asic1, Hspe1, Idh3b,
Ppfia2, Zdbf2, Cyth3, Sar1b, Zfp563, Dennd10, Yy1, Kcnj8, Slc13a3, Spag7, Igfbp2, Jarid2, Khk, A330017A19Rik, Mpp2, Gtf2e2, Glce, Acp5, Bnip3l, Vma21, Bhlhb9, Borcs5, Hes6, Ddt, Cmtm1,
Nopchap1, Rsu1, Cadm3, G2e3, Ap2m1, Sh3bp2, Hmg20b, Lag3, Adam9, Crim1, Arl15, Cntnap2, Ercc4, Inf2, Sf3b3, Ccdc62, Frmd8, Slc45a2, Fbxw5, Smu1, Evi5l, Ifnar1, Ptpn4, Kat14, Trmt112,
Slc2a3, Pxmp4, Ccnt2, Rnf166, Fnbp1, Pex11b, Gpr155, Unk, Olfml2a, Kdm3a, Dpp4, Fgfr2, Cadm1, Scube1, Cdcp1, Nans, Bnc2, Elac1, Synpo, Atn1, Ubxn8, Sqle, Ccnk, Syce1, Vwa3b,
Bmpr1a, Atf7, Entr1, Tut7, Bcorl1, Aebp2, Epg5, Fbxo39, Tfcp2l1, Acvr1c, Kcnn2, Unc5d, Casp8ap2, Tead3, Slc45a1, Zfp866, Ankrd50, Cox18, Myh11, Ganc, Myom3, Rest, Zfp82, Pld2, Prkra,
Erlin1, Apex2, Stx11, Npr2, Lmtk3, Yipf5, Hexim1, Abhd10, Fam78b, Csrnp2, Nhlrc3, Nme7, Csf2, Camk2d, Epo, Arhgef10, Tmem223, Tefm, Nudt2, Itpa, Irf2bp1, Samd1, Ehmt2, Iqcg, Anapc15-ps,
Bmp8b, Cnot11, Bcas3, Itga7, Prmt7, Atg9b, 2010109A12Rik, Atg7, Fcho1, Wnt1, Ttc7b, Rmdn3, Rnaseh2b, Pcna, Rpl34, Vars1, Gstt4, Zbtb37, Itgav, Tk1, Kif11, Ncan, Plk3, Mrpl18, 6430548M08Rik,
Igf2bp2, Rps27a, Lsr, Sstr2, Prpf19, Tafa4, Etf1, Dysf, Sap30, Slc39a1, Zpbp2, Tmem143, Rrm2b, Khdrbs3, AY074887, Adarb2, Pbld2, Tm7sf3, Ydjc, Sh3pxd2b, Smg9, Kcna2, Klf7, Vax2, Gmnn,
Shisa5, Pdhx, Prxl2a, Trmt13, Psmg1, Tmpo, Gak, Ptpn23, Zfp667, Osr2, Btrc, Psma3, Il1rap, Fam227b, Zmynd15, Bclaf1, Ttc9c, Pdlim7, C2cd4c, Fth1, Mlf1, Ift122, Ufm1, Mtrex, B4galt5,
Ipmk, Zfp2, Trim47, Nrf1, Mex3b, Naa15, Bmp8a, Klhl7, Gale, Dpp10, Tada2a, Rhof, Spint1, Mtmr6, Ggnbp2, Ilf3, Setd3, Hs3st4, Ruvbl1, Itgbl1, Amot, Hoxd10, Fxyd1, Vps13c, Pxn,
Clptm1l, Hps4, Lcp2, Pop4, Mtcp1, Dbt, Ube2m, Med30, Trps1, Dnhd1, Mapkapk3, Rasal1, Med13l, Eps8, Diras2, Vps52, Lfng, Slc12a4, Rasl11a, Entpd6, Gsn, Psmb4, Rps23, 1600014C23Rik, Cdk5rap3,
Kiaa0100, Ranbp17, Ano10, Nup133, Supt3, Engase, Lrp2, Ap3b1, Edem1, Ino80c, Med14, Sec31a, Cnnm4, Serac1, Csnk1g1, Snrnp70, Slc17a5, Lima1, Hspb9, Rbsn, Kcnh7, Chaf1b, Pabpc4l, Tmem222, Zfp365,
Phf21a, Igkv6-29, Dipk1b, Gtf2h3, Hexim2, Derl1, Clec16a, Nuf2, Tom1l1, Eif2d, Ca7, Shld2, Plekhg5, Tpm4, Or10ak14, Lrrc10b, Prkag1, Zfp995, Ccng2, Grhl1, Aire, Tmem267, Elp2, Dapk1, Paxip1,
Scly, Bend7, Acadvl, Rgs12, Zfand1, Phf24, Mrps2, Ap2b1, Fndc3a, Scp2, Ahdc1, Plekha4, D330020A13Rik, Dctn1, Cpne8, Rfc3, Cdc6, Nexn, Smim7, Pot1b, Akap8, Dctn4, Tmt1a, Gsk3b, Gemin7,
Gmpr2, Dido1, Tmed5, Phldb2, Prdm15, Ift74, Csf3r, Fam20c, Ube2r2, Plpp2, Wscd1, Sun2, Lbh, Pdlim2, Cdc25a, Unc80, Spa17, Ncoa5, Tet3, Gm20662, Nipa2, Sncaip, Efr3b, Spmip7, Ccdc160,
Abat, Idh1, Ppil3, Slc29a1, H3c1, Slc15a4, Cdt1, Kcnn3, Pja2, Tmem43, Fip1l1, Med28, Abhd15, Mrpl33, Ccdc112, Srp14, Actl6a, Gpr156, Rcsd1, Tradd, Pld5, Cox15, Pi4ka, Ndufb6, Wipi2,
Htatsf1, Spata17, Col1a1, Snd1, Elp1, Tmem97, Stum, Adprs, Rgl1, Gm7008, Pygo1, Rad52, Gpr75, Scg5, Ssbp1, Tsc2, Afg2a, Smad5, Zfp810, Odf2, L3mbtl1, Ezh2, 3300002I08Rik, Sptlc1, Reep2,
Lrrc27, Mlec, Glb1l, Ssrp1, Agap1, Scfd2, Gar1, Trim13, Msl2, Rmp64, Rps8, Slc6a17, Or6c69, Rad17, Sema5b, Smim12, Cibar1, Rab3ip, Yae1d1, Mettl1, Arel1, Sntg1, Cul7, Crbn, Tmem132c,
Rdh19, Gtse1, Tigd3, Mtif2, Ttc9b, Ak9, Grtp1, Fam241b, Kcnb2, Dnm1, Aldh4a1, Slc7a6os, Tmem120b, Lrig1, Iws1, Elovl1, Fuom, Dlgap3, Acot1, Ubiad1, Txnl4b, Ddx23, Zfp236, Sgsh, Ntaq1,
Marchf2, Nop58, Ppil1, Gatm, Zmynd8, Naa40, Prelid3b, Zfp446, Srsf1, Camkk2, Nfkbib, Dcaf17, Kif20b, Tmem109, Ahsa1, Pkdcc, Lonrf3, Cdk2ap2, Ppp1r3f, Vmn2r6, Rpusd4, Ddx55, Myo1c, Ctsc, Dkk3,
Tubgcp2, Ssr4, Ovca2, Nmnat1, Safb, Tfdp2, 4930503L19Rik, Lcmt2, Stk11ip, Gfer, Snx10, Sugp1, Lancl2, Farp2, Rai2, Stau1, Ppp1r1a, Lgals4, Rprd1b, Lasp1, E2f4, Rpa1, Slc25a4, Agpat1, Parl,
Dph1, Aktip, Mtres1, Rsbn1l, Map3k12, Tmem138, Ggt7, Slc9a7, Mtmr1, Slc6a8, Arhgap19, Gm37988, Lpcat2, Fyb1, Fkbp1a, Dcun1d4, Rimklb, Cenpc1, Ugp2, Elf1, Znhit6, Mapk7, Uros, Snx9, Rph3a,
Isy1, Gnas, Cyrib, Ubald1, Mns1, Nr1h4, Tmx4, Sys1, Etl4, Insyn1, Sp6, D430019H16Rik, Nek2, Vps37d, Lin28a, Kifap3, Ogdh, Pou6f1, Cd55, Cbfa2t3, Pcdh1, Fgf3, Jade1, Tollip, Gdf7,
Ptger1, Rhno1, Syde2, Nle1, Tmem88, Kdr, Ramp2, Mak, Wipi1, Chpt1, Cdx1, Hmox2, Txndc17, Lhfpl6, Golga3, Exoc1, Snx17, Hyou1, Col15a1, Calb2, Peli2, Mocs2, Sugt1, H2-Q10, Rbpms2,
Blzf1, Clec5a, Brd4, Zfp524, Pcyt1a, Pop1, Or8b36, Aspscr1, Hnf1a, Srpk2, 9430097D07Rik, Akr1a1, Rab24, Mfsd11, Coq4, Kifc3, Gm9949, Tm9sf3, Ints10, Snrpc, Smad3, Ephx1, Sh2b2, Phospho2, Col12a1,
Lrrc57, Zbtb11, Aldh1b1, Sfxn5, Pigp, Ppp2r3a, Snrk, Pfdn2, Fbxo17, Fbln1, Slc45a3, Sesn2, Nptxr, Ucp2, Tob1, Ptbp1, Mid1ip1, Dynlt2b, Kcng2, Pabpc1l, Eapp, Dmrtb1, Glra1, Guk1, Prrt3,
Sycp2, Clpx, Thrb, Marcksl1, Nmrk1, Sema6a, Carmil1, Ip6k2, Atg2b, Dtx1, Fgf20, Pdilt, Hmgcr, Rgs2, Tor3a, Ndufa2, Pet117, Timm8b, Cdc25c, Ctcf, Tmem87b, Wdr3, Slc35d2, Rabl6, Aasdh,
Gpc4, Meis3, Psmc3, Sugct, Comt, Tg, Doc2a, Trpc4ap, Gnptab, Rabl3, Nedd4l, Hunk, Sypl1, Atr, Auh, Asxl1, Zfp280b, Emc9, Rgs17, Ssc4d, Kctd12, Atxn3, Nab2, Msh3, Rbks,
Coq2, Dusp2, Ism2, Brwd3, Gm26920, Accs, Ndufs7, Arsg, Tbl1xr1, Abca3, Tmed4, Pcx, Hook1, Mfrp, Phf2, Mga, Rbm33, Fbxo36, Krt87, Dnajc13, Rasgef1a, Prr19, Atxn7l3, Trim7, Enc1,
Deptor, Kctd1, Atp6v0c, Or5ak24, Lmo7, Trim26, Mtfr1, Bend6, Taf3, Dcaf8, Ldhb, Wnt4, Numb, Bdh1, Tpt1, Glmn, Bik, Gps2, Senp1, Ypel5, Rangrf, Smim8, Papss1, Eef1b2, Elavl1,
Ess2, Sdr9c7, Proser1, Slc44a5, Zfp275, Csrp2, Tmem120a, Osbpl2, Chst5, Slc25a26, Brsk1, Abtb3, Vmn2r26, Prok2, Tex12, Sdc1, Mapk14, Tmem126a, Fam98c, Gata2, Coch, Slc7a6, Pde1c, B4galnt2, Klhdc1,
Prdm10, Kifc2, Cd63, Fn3krp, Ak4, Adora2b, Gda, Ube2b, Smim10l2a, Sowahc, Lman1, Tnfrsf1a, Dctd, Slc39a6, Rbmxl1, Irf1, Cep170, Oxnad1, Gm5784, Wasl, Phactr2, Tada2b, Hykk, Sesn1, Rcan1,
Pfkfb2, Uckl1, Kcnh6, Ddx3x, Ddr2, Abcb4, Cep152, Cfap210, Tmem74b, Tpmt, Prdx1, Gab3, Ttc38, Msn, Pard6a, Wdr17, Eya3, Kctd15, Jade3, Smad4, Polr3h, St3gal6, Letm1, Mrto4, Rbpj,
Fign, Ralb, Copb2, Ggt5, Tpgs2, Polr2d, Otud7a, Unc45b, Akt1, Sack1g, Rassf10, Rnf26rt, Tab1, Mcoln2, Creb1, Jph1, Afg1l, 1700013G24Rik, Wdr47, Npsr1, Rps6ka1, Abitram, Pianp, Pecam1, Niban3,
Rgs16, Gle1, Hps5, Dusp12, Fastk, Gtpbp3, Eva1c, Fam241a, Zfp637, Kalrn, Ccdc34, Spdya, Gpr101, Tmsb10, Mtcl1, Ankrd45, Tdp1, Yipf3, Uqcrfs1, Sik2, Pld3, Ppie, Nlk, Dusp7, Lrp8,
Tbcd, Vkorc1l1, Or4g7, Fhl3, Etnk1, Mgat3, Clic5, Herc3, Necap1, Pogk, Scap, Tbrg4, Eif3g, Pim3, Gna12, Syt9, Dmap1, Dnajc2, Slc25a53, Oc90, Ankrd27, Txn2, Nbeal1, Afap1l1, Chchd4,
Pfas, Nt5c3b, Sfrp2, Cblb, Spata3, Msh6, Tm6sf2, 4930408O17Rik, Usp9x, E2f6, Rras, Trappc10, Sphk2, Srsf12, Bag3, Cecr2, Abca5, Ccz1, Kat7, Cfap100, Slc2a6, Kcnmb4, Psd3, Parm1, Tmem209,
Atp11a, Khnyn, Slc35g2, Plcl1, Fam217b, Tox, Dera, Ociad2, Eif3l, Atp2a3, Dimt1, Camta1, Fkbp2, Dazap2, Atp5pd, Mboat7, Taf1d, Cand1, Msi1, Inca1, Gm29427, Adipor1, Zfp113, Gas7, Plekhg1,
Ube2g1, Taf13, Ppp2r1a, Ube2e3, Nfatc3, Fbxo9, Ap2a1, Metap1d, Loxl4, Asic4, Acot7, Cspg5, Ctu2, Macf1, Lrch3, Psd2, Aldh1a3, Enpp1, Peak1, Tbpl1, Erlec1, Pabpc5, Zdhhc4, Nat1, 1700034E13Rik,
Rbm26, Hecw2, Sox12, Crtac1, P2ry2, Cdk5, Dhcr24, Ifngr2, Sox1, Hira, Cst3, Ncbp3, Foxm1, P4ha2, Gsto1, Utp18, Ap2a2, Fbxl3, Mon1a, Qsox1, Slc25a11, Spata31, Slc1a2, Asxl2, Or6c69c,
Prkx, Pou4f3, Phtf1, Iqcb1, Snx32, Creg1, Rnf139, St3gal4, Gga3, Cd59a, Hjurp, Abi3, Tnpo2, Podn, Meltf, Tmem151a, Hpn, Synrg, Gria2, Arid5a, Rnf146, Gpr4, Cep19, Cyb561d2, Sptbn4,
Spaca9, Lnx2, Shfl, Ccdc66, Cep350, Baz2b, Zbed4, Prkdc, Trim41, Cdk12, Ncaph2, Nsun3, Ppm1e, Stx1a, Cox19, Fkbp3, Rbbp4, Eaf2, Fam219b, Zfp503, Trp53i11, Satb1, Otx1, Cryzl1, Pum2,
Mgme1, Dohh, Rad1, Clcn6, Dnmt3b, Lef1, Tmem167, Dcph1, Myt1, Grik5, Preb, Eif2ak2, Grhpr, Fndc1, Cuta, Ntan1, Usp40, Cltb, Ncbp1, Sec24a, Eno4, Afap1, Cd83, Itprip, Lig1,
Acads, Tsc22d4, Mex3c, Ddias, Vapa, Acad9, Rps6ka3, Plekho2, Slc25a10, Tigd5, Nmu, Nme3, Diras1, Cnot6l, Spag5, Shroom1, Or52l1, Styx, Rpgrip1l, Rapgef3, Atp13a3, Dbil5, Cacna1a, Mef2b, Smad2,
Slc35f1, BC106179, Rbak, Lzts3, Rara, Arhgap32, Zfp944, Plcg2, Mkrn2, Il4i1, Zdhhc16, Ago2, Sdcbp, Ssx2ip, Ywhab, Rtbdn, Atg3, Eif2a, Mcm2, Idh3a, Krt7, Avpr1b, Zrsr2, Csgalnact2, Rps14,
Syndig1l, Ica1l, Eif1, Rflnb, Oma1, Ankef1, Immt, Csnk2b, Ube2j2, Vmn1r1, Chrnb2, Mapk8ip2, Prpf38a, Alox5, Glrb, Aldh3a2, Pkm, Son, Mfap2, Acsf2, N4bp2, Memo1, Cluh, Smyd4, Deup1,
Sox14, Tnfrsf11a, Skic2, Il6ra, Commd8, Traj18, R3hdm2, Cdc73, Hmcn1, Trpm8, Lrrc41, Hoxd13, Gm20695, Prss35, Tada3, Bcat2, Nnt, Msrb2, Cops7a, Pomt1, Myh9, Akap10, Cdc42bpg, Btf3l4, Smc4,
Fam171a1, Appbp2, Pts, Smc2, Ptger4, Arhgef10l, Igf2bp1, Polr1has, Rspo3, Slc9a1, Smarcd3, Vwc2, Hivep1, Lefty2, Abhd12, Marf1, Gorasp1, Tbc1d10a, Fbxo6, Porcn, Nav1, F11r, Zmym6, Trappc14, Tubb2b,
Thrap3, Gan, Rnf121, Ifnar2, Men1, Cnp, Stk4, Cacna1b, Shisa7, Stt3a, Rpl29, Alcam, Dbnl, Entpd3, Yars2, Spag4, Odad3, Grb2, Prrt1b, Fbrsl1, Septin11, Maob, Has3, Areg, Bcl2l11,
Krtap24-1, Zbtb6, Erc1, Adamtsl3, Stk24, Kif1c, L1cam, Plekhb2, Ubxn11, Pusl1, Ddx39a, Six6, Crip2, Spmip2, Dhx29, Parp4, Zfp958, Gm10840, Nat9, Lrrc8d, Zbtb33, Mob1a, Acox1, Gng7, Gria3,
Cacng7, Eaf1, Cpsf1, Igf2bp3, Camk1, Cdc14a, Hoxd3, Stpg2, Fbxl18, Abhd17b, Triap1, Rps6kc1, Zbtb14, Nudt14, Pan3, Tufm, Ubac1, Diablo, Setd1b, Gm42957, Lingo1, Lin54, Gata4, Plcd3, Lgals8,
Fdft1, Gtf2f1, Gatb, Cfap61, Anp32b, Clk3, Ncor2, Hectd2, Aff1, Pnpla7, Bmp2k, Igf2, Pgm5, Acvr2a, Dnajc25, Adam23, Ncbp2, Rac3, Akap1, Tle4, Tmem86a, Akt2, Chkb, Desi1, Tns1,
Zfp641, Nectin2, Mettl15, Xkr8, Gipc3, Abraxas1, Cabyr, Fam110b, Eftud2, Iscu, Boll, Tmem177, Tbc1d32, Nckap5l, Fem1c, Alg2, Pax6, Map4k1, H3-3a, Tpi1, Xpnpep3, Srebf2, Ankrd16, Cwc15, Chrm3,
Zdhhc3, Oasl2, Plxna3, Ssb, Mtbp, Slc36a4, Habp4, Adam10, Rab1a, Sbf1, Ubald2, Ptpn2, Pdf, Ercc1, Hdhd2, Kcnab2, Gm27029, Cox7a2l, Mapk1, Cox20, Thnsl1, Srpra, Wtip, Miga2, Eif3j2,
Ascc2, Arfgef3, Dcaf7, Mrps17, Tmem107, Epm2aip1, Hmgcll1, Zdhhc8, Npas1, Metap2, Slc35b2, Rab9b, Luc7l2, Pkdrej, Polr2c, Csnk1g3, Ier3, Pik3cb, Fbxo5, Slx4, Crebrf, Zfp644, Lrwd1, Apbb3, Dnajb5,
Hus1, Gm9776, Enah, Tm2d1, Poli, Nt5e, Fcer2a, Mrps24, Clp1, Surf4, Pdcl3, Fam171a2, Ovol2, Chrd, Pdcd11, Mxd4, Rhebl1, Slx9, Ints5, Zfp597, Prr23a2, Tbc1d22b, Epha1, Acadsb, Gata1,
Tcf15, Robo3, Ank1, Rpp30, Trim24, Syngr2, Arhgef16, Rnf19b, Plagl2, Gatad2a, Ldb1, Pgm2, Zswim5, Zswim1, Aar2, Rps18, Rasa4, Inppl1, Tdrp, Epas1, Zfp598, Ptpn18, Rdh5, Cpe, Tert,
Fbrs, Ppfia1, Sorl1, Cep126, Cnpy1, Shank3, Zkscan16, Rpl31, Dcaf10, Ppp2r3d, Mtrf1l, Nudt9, Hspa1l, Pcif1, Nif3l1, Tmod1, Btg1, Ctxn1, Siral2, Cap1, Ralgps2, Bcr, Cntn2, Src, Zic1,
Ralgds, H1f0, Ocstamp, Letmd1, Atf3, Trmt6, Vdac2, Ccdc88c, Megf8, Ylpm1, Acat2, Tpd52, Dagla, Ssmem1, Chaf1a, Dzip3, Erlin2, Disp2, Nedd8, Cox5a, Pttg1, Gas2l3, Mindy4, Ttll6, Rptor,
Fam161a, Clybl, Phox2a, Tcp1, Mat2b, Mef2d, Mrps12, Etfbkmt, Trip12, P2rx5, Erg28, Oaz1, Nr2f6, Rabepk, Coro6, Ptgr3, Txnl1, Mphosph6, Arhgef1, Phldb1, Grk4, Nubp1, Tbc1d22a, Tmem258, St14,
Lsp1, Rfc2, Gpsm1, Srsf3, Elfn1, Ngly1, Zfc3h1, Arhgef19, Tsc22d1, Rab3gap2, Wdr11, Psmd2, Kiss1, Scn1b, Otud7b, Fbxl6, Rplp1, Ino80d, D130043K22Rik, Ofd1, Parp12, Samd5, Pip4p1, Gtf3c5, Fbxw2,
Etv6, Myd88, Snca, 4930404H24Rik, Ston2, Sv2c, Ptprn2, Tox3, Dhps, Pafah2, Arid3a, Rabggtb, Slc6a20a, Dmd, Mafa, Ndufaf4, Oxr1, Tbc1d15, Atad1, Edil3, Slc4a2, Sfr1, Nptx2, Tmem106a, Ncam2,
Hsbp1, Tsnax, Gprin2, Utp3, Coprs, Bfar, Gprin3, Tbc1d9b, Lrrc51, Ppp1r9a, Abi2, Htr1d, Timm22, Nhs, Spryd7, Trim40, Zswim7, Gng10, Lhx9, Liat1, Mamstr, Xntrpc, Slc49a3, Gm11149, Zdhhc2,
Ipp, Prpsap1, Fam107b, Ano1, Ces2h, Rad9b, Prss50, Arxes2, Lpin1, Ina, Ncln, Pisd, Cd276, Ppp2r5b, Rbck1, Osgin2, Kcnt1, Pex13, Primpol, Tnks, Pih1d1, Cwc22, Spopl, Actn3, Nrsn1,
Actb, Plag1, Srp19, Kif16b, Zfyve21, Gm9925, Ttc9, Spta1, Asb3, Mrpl1, Ctsh, 9530068E07Rik, Ugcg, Lyplal1, Odr4, Syne3, Tprg1l, Fgf18, Trim3, Mipol1, Cdh22, Pard3, Spg11, Bag4, Prag1,
Snrnp40, Cebpz, Cep72, Gpr135, Anxa11, Cggbp1, Tas1r1, Sgcd, Ahcyl2, Gins4, Mroh1, Maf1, Psmd13, Orc2, Whr1, Cep131, Cd99l2, Vgf, Lhx6, Gas2l1, Sf3b1, Zswim8, Sh3glb2, Fam78a, Trav10d,
Rhoh, Ssr2, Jak1, Wnt10b, Hmgb1, Ergic2, Wdr41, Pnlip, Ascl3, Crmp1, Syngr1, Dctpp1, Mbtps1, Sec23b, Slc38a3, Enho, Gpr143, Sbds, Eif4ebp1, Apoe, Lmln, Med31, Naa16, Reep3, Vstm2l,
Tmtc3, Dph3, B3galt6, Snapin, Srrm2, Serpine2, Piezo1, Msh5, Sc5d, Cep20, Dync1li1, Ankrd12, Dazap1, Rtl6, Hp1bp3, Pxylp1, Aloxe3, Dis3l, Ipo9, Ccdc74a, Uchl5, Tmem108, Zfp334, Pcdh18, Polrmt,
Npas2, Col8a2, Ntn3, Tmem39b, Tmem125, Fto, Nxt1, Tmem221, Niban2, Rps17, Actl6b, Insig1, Hnrnpm, Snx25, Rnd2, Spata7, Zbtb26, Fus, Vgll4, Qprt, Rps16, Nol4, Cep192, Rasl10a, Gjd2,
Ksr2, Zmynd12, Pex16, Nicol1, Apobec3, Nr4a1, Lancl1, Inpp4a, Vwf, Baiap2l2, Tgfb1, Pfkl, Slc46a3, Clba1, Shmt1, Stk32c, Eomes, Nemp1, Cacna1d, Cstf2, Gmcl1, Sgk1, Dpysl2, Defb14, Bmi1,
Chd5, Ap4m1, Rad23b, Larp4b, Pax2, Eprs1, Safb2, Kiaa0895, Secisbp2, Adgrb2, Cux2, Rfesd, Prkci, Mpp1, Slc1a1, Bola1, Rilp, Aco2, Mrps16, Rbbp7, Slc35e3, Meioc, Ctbp2, Cdadc1, Rps13,
Ccl25, Zfp664, Otulinl, Sfxn4, Nkapl, Slc16a3, Bmp4, Cep112, Pcf11, Lsm1, Ptgfrn, Srsf10, Rnf215, Klf10, Blcap, Ccdc9, Chid1, Nol4l, Mtss2, Slit1, Wsb2, Ints6, Tmco1, Sgsm2, Zkscan1,
Uvrag, Tzmp1, Slc39a13, Rnf114, Atf5, Napa, Zfp558, Or52r1c, Cilk1, Orai3, Rps3, Uspl1, Vangl2, Usp15, Dennd6a, Or51m1, Rfpl4b, Kansl3, Slc8a3, Epha4, Dapk3, Ctsl, Mob4, Vcl, Pgrmc1,
Map6d1, Nipsnap2, Cfl1, B4galnt1, Gsto2, Clhc1, Hmx3, Pltp, Rab23, Pabpn1, Dok7, Igsf10, St6galnac6, Suv39h2, Vezf1, Slc25a35, Ankrd17, Nol12, Tmem14c, Gm527, Hspg2, B4gat1, R3hdm1, Chst10, Nhej1,
Zfp568, Slc25a5, Sympk, Scaf11, Fads3, Syt11, Cpz, Coil, Tbc1d14, Irf5, Snx1, Rsrc1, Actrt3, Sart3, Thoc6, Sstr5, Elavl2, Slc25a39, Wfs1, Eml5, Ccdc91, Ano7, Grm2, H2ac22, Dennd2c,
Trib3, Atp6v1e1, Smco2, Ppp4r1, Sestd1, Sarm1, Klf2, Tmem54, Slc30a9, Chst13, Ptprq, Morc3, Asf1b, Golga4, Elapor1, Nkpd1, Or8b12, Cars2, Nfib, Cthrc1, Pip5k1b, Cep78, Exosc9, Gpcpd1, Prcd,
Tor1b, Tmem200c, Nrg3, Stat5a, Pip4p2, Dync1h1, Trip4, Thop1, Thap12, Ephx2, Kctd3, Trmu, Adamts3, Birc2, Ell2, Degs1, Rsl24d1, Mterf3, Nfat5, Txnrd2, Cyb561a3, Nppc, Slc41a2, Yipf2, Chtop,
Bhlhe41, Nrtn, Chchd5, Csnk1d, Snrpa1, Rpl37, Rab4b, Gstp1, Chst14, Sema4b, Zbtb48, Zbtb47, Arhgef6, Pcdh17, Creld2, Trpc5, Faf2, Rasgef1b, Syp, Cavin3, H2ac23, Rfwd3, Nfe2l1, Msx3, Strada,
Zmym4, Fbxo32, Tcaf1, Trpm2, Limk1, Smo, Eral1, 1700001O22Rik, Hspa12a, Rnf26, Npc1, Uba6, Prnp, Lamc2, Jmjd1c, Akap13, Glod4, Tnfsf12, Mafg, Nkx3-1, Sft2d1, Foxa2, Hnrnpa2b1, Ccdc122, Dnajb13,
Tcp11l2, Mff, Adgrb1, Msto1, Tdg, Tceanc2, Zfyve19, Fxn, Tmem98, Tmem179b, Xpo5, Myo1g, Ptpn21, Eif4h, Epb41l1, Gm10308, Exog, Ddb1, Depdc1b, Brwd1, Resf1, Mis18bp1, Slc48a1, Sdccag8, Pus10,
Nlrx1, Arhgap1, Slc4a5, Drgx, Tmem219, Skp1, Lrrc24, Traf7, Slc9d1, Zbed6, Gtf2h1, Osbpl5, Enoph1, Irf6, Slc16a10, Rin2, Emid1, Gpr137, Psmg2, Nmb, Araf, Kbtbd11, Acot9, Mrpl49, Srgap3,
4933406P04Rik, Mtm1, Pjvk, Herpud2, Slc2a13, Pphln1, Hacd3, Ddb2, Celsr3, Fdxacb1, Spata6l, Acaca, Lrrc14, Pkn1, Septin9, Zbtb35, Tecpr1, Bhmt2, Cep95, Ocel1, Helz, Rprd2, D930048N14Rik, Adgrv1, Rtf1,
Mrpl30, Ubap2l, Barhl2, Nucleolin, Ccdc69, Npy4r, Nktr, Actn4, Tnip1, Tal1, Esyt1, Tfip11, Hspa8, Ubn2, Nap1l4, Mbd6, Ccnf, Marcks, Dnaja1, Lars2, Aif1l, Fbxo22, B3galnt2, Rfx6, Shank1,
Penk, Rxylt1, Pias3, Naga, Yaf2, Tln1, P2rx4, Nfkbie, Xylt2, Paqr6, U2af1l4, Anks1b, Cbln2, Ap3m1, Rnf34, Zfp202, Sike1, Cobl, Top1mt, Eogt, Rrn3, Snta1, Nono, Ttc39b, Ppp1r16b,
Dmbx1, Ccnl1, Qrfprl, Man1a, Zfp382, Washc4, Milr1, 1700012B07Rik, Klhdc8b, Trank1, Kcnc2, Tnfrsf12a, Hipk3, Edrf1, Ankrd46, Nsmce3, Olfml2b, Cd151, Slc35h1, Stard9, Gm10190, Atxn2, Mef2c, Nisch, Atxn7l3b,
Tsfm, 1700056E22Rik, Taf4b, Ankra2, CN725425, H2ac11, Styxl1, Nlgn2, Dipk2a, Kif18a, Barx2, Itgb3, Hist1h2ap, Tmeff1, Sesn3, Dmtf1, H2ac6, Impdh2, Cstf3, Capza2, Lilrb4b, Btbd18, Nphp1, Foxo6, Tmem8b,
Rpl35a, Mgat2, Dll3, Tamalin, Cacna2d4, Caskin1, Ttll12, Shc3, Atp5po, Nkx2-3, Maff, Cipc, Yod1, Malt1, Spo11, Ssbp2, Arhgef37, Hmgcl, Gm9821, Cys1, Slc30a4, Timm21, Tmem170, Gpam, Pdcd2,
Kif6, Lrp3, Bmal2, Eva1b, Npm1, Ostf1, Eri1, Dtymk, Lhpp, Zfp580, Ten1, Scara3, Stn1, Usp17la, Lcmt1, Slc25a3, Ndufs1, Eif4b, Hpgd, Fastkd3, Sgo1, Fbxo10, Brap, Kif15, Atxn1l
